Organism: Escherichia coli K-12
Source: Gene Ontology annotations
Aspect: biological process
Evidence codes: EXP inferred from experiment; IEA electronic annotation

Genes annotated directly (5):
- ssuA (aliphatic sulfonate ABC transporter periplasmic binding protein): involved in, EXP PMID:10781534
- ssuB (aliphatic sulfonate ABC transporter ATP binding subunit): involved in, EXP PMID:10781534; IEA
- tauB (taurine ABC transporter ATP binding subunit): involved in, IEA
- ssuC (aliphatic sulfonate ABC transporter membrane subunit): involved in, EXP PMID:10781534; IEA
- tauC (taurine ABC transporter membrane subunit): involved in, IEA

Complexes and other annotated entities (2):
- Taurine ABC transporter complex: involved in, IEA
- Aliphatic sulfonate ABC transporter complex: involved in, IEA

Further genes annotated to more specific terms (1):
tauA

GO term: alkanesulfonate transmembrane transport
The directed movement of an alkanesulfonate into, out of or within a cell, or between cells, by means of some agent such as a transporter or pore. Alkanesulfonates are organic esters or salts of sulfonic acid containing an aliphatic hydrocarbon radical.
Identifier: GO:0042918
Parent terms: is a organic acid transport; is a transmembrane transport; is a sulfur compound transport
Child terms with annotated genes: taurine transmembrane transport (3)
